# TROMETHAMINE

Organism: Homo sapiens
Source: Probes & Drugs

Targets (6):
- AMD1 (adenosylmethionine decarboxylase 1): inhibitor
- APP (amyloid beta precursor protein): inhibitor
- BCAT2 (branched chain amino acid transaminase 2): inhibitor; covalent
- KMT2A (lysine methyltransferase 2A): biochemical pActivity 4.4
- LMNA (lamin A/C): biochemical pActivity 6.45
- MEN1 (menin 1): biochemical pActivity 4.4
